Compound: WAY-346671
Species: Homo sapiens
Database: Probes & Drugs

Targets (4):
- ALDH1A1 (aldehyde dehydrogenase 1 family member A1): biochemical pActivity 4.6
- NPC1 (NPC intracellular cholesterol transporter 1): biochemical pActivity 5.55
- RAB9A (RAB9A, member RAS oncogene family): biochemical pActivity 5.45
- SMN1 (survival of motor neuron 1, telomeric): biochemical pActivity 4.9
